Organism: Rattus norvegicus
Source: miEAA, GO Annotations indirect mature

microRNAs (1):
rno-miR-290

microRNA set: cellular response to corticotropin-releasing hormone stimulus (GO:0071376)
